Organism: Mus musculus
Source: Enrichr library MGI Mammalian Phenotype 2017
Set type: genes associated with a phenotype

Genes (9):
Cfc1, Cntrl, Dnah5, Hand2, Mmp21, Nek8, Sc5d, Slit2, Tmem67

Set: MP:0010422 heart right ventricle hypoplasia
